Organism: Rattus norvegicus
Source: Gene Ontology annotations
Aspect: biological process
Evidence codes: IBA biological aspect of ancestor; IEA electronic annotation

Genes annotated directly (2):
- Rfk (riboflavin kinase): involved in, IEA
- Rfk-ps3 (riboflavin kinase, pseudogene 3): involved in, IEA; IBA

GO term: FMN biosynthetic process
The chemical reactions and pathways resulting in the formation of FMN, the oxidized form of flavin mononucleotide (riboflavin 5'-(dihydrogen phosphate)), which acts as a coenzyme for a number of oxidative enzymes including NADH dehydrogenase.
Identifier: GO:0009398
Synonyms: FMN anabolism; FMN biosynthesis; FMN formation; FMN synthesis
Parent terms: is a ribonucleoside monophosphate biosynthetic process; is a ribonucleotide biosynthetic process; is a flavin-containing compound biosynthetic process; is a FMN metabolic process
